Organism: Canis lupus familiaris
Source: Gene Ontology annotations
Aspect: molecular function
Evidence codes: IBA biological aspect of ancestor; IEA electronic annotation

Genes annotated directly: enables, IEA (23):
- TUBB (tubulin beta class I)
- CYLC2 (cylicin 2)
- INA (internexin neuronal intermediate filament protein alpha)
- SPTBN1 (spectrin beta, non-erythrocytic 1)
- LOC478702 (tubulin beta-2B chain)
- NEFL (neurofilament light chain)
- SPTB (spectrin beta, erythrocytic)
- TUBA1C (tubulin alpha 1c)
- ANK3 (ankyrin 3)
- TUBB4B (tubulin beta 4B class IVb)
- TLN2 (talin 2)
- NEFH (neurofilament heavy chain)
- ARPC5 (actin related protein 2/3 complex subunit 5)
- VIM (vimentin)
- CYLC1 (cylicin 1)
- TLN1 (talin 1)
- A0A8I3RQ17
- CROCC (ciliary rootlet coiled-coil, rootletin)
- ARPC2 (actin related protein 2/3 complex subunit 2)
- SPTBN2 (spectrin beta, non-erythrocytic 2)
- A0A8I3P0E9
- ADD2 (adducin 2)
- ARPC4 (actin related protein 2/3 complex subunit 4)

Genes annotated directly: enables, IEA; IBA (16):
A0A8I3NAH7, A0A8I3RQM8, LOC477570, LOC608051, LOC610636, SYNM, TUBA1B, TUBA4A, TUBA5, TUBA8, TUBAL3, TUBB1, TUBB3, TUBB4A, TUBB6, TUBD1

Genes annotated directly: enables, IBA (14):
A0A8I3PK73 A0A8I3RPA5 ACTA1 ACTA2 ACTB ACTG2 ACTL11 ACTL9 ACTR10 ACTRT2 ACTRT3 EPB41 EPB41L2 TUBE1

Genes annotated directly: enables, IBA; IEA (10):
- A0A8I3PND8
- DES (desmin)
- GFAP (glial fibrillary acidic protein)
- LMNA (lamin A/C)
- LMNB1 (lamin B1)
- LMNB2 (lamin B2)
- LOC607206 (vimentin-like)
- NEFM (neurofilament medium chain)
- PLEC (plectin)
- PRPH (peripherin)

Further genes annotated to more specific terms (3):
- ACTG1 (actin gamma 1)
- ACTL8 (actin like 8)
- ACTBL2 (actin beta like 2)

GO term: structural constituent of cytoskeleton
The action of a molecule that contributes to the structural integrity of a cytoskeletal structure.
Identifier: GO:0005200
Parent terms: is a structural molecule activity
Child terms with annotated genes: structural constituent of postsynaptic actin cytoskeleton (3); structural constituent of postsynaptic intermediate filament cytoskeleton (3)
